SP in posteroinferior (ventral) parietal cortex
Homo sapiens, Harmonizome dataset Allen Brain Atlas Prenatal Human Brain Tissue Gene Expression Profiles

Set type: tissue
Association: gene-tissue associations by differential expression of gene across tissues
Measurement: gene expression by microarray

High expression (477):
CPVL, ANKRD33B, MS4A2, ATXN10, NMT2, SLC22A12, PLPPR4, ITPK1, CBS, STARD13, ZNF69, GRIK3, EPOP, B3GAT1, FANCE, NUAK1, POU5F1, SEZ6, TNS2, HTRA4, TP53I11, DLC1, OR10W1, LRRC37B, OR56A5,
GPR179, GP6, CAPN5, SLC35G1, GAPDHS, PRDX3, PPP1R1B, TPT1, HTR2B, HAS3, DND1P1, CDH3, LOC100288908, CNTFR-AS1, NDST1, SORCS1, PNMT, IL13, RHCE, MGC12916, ZNF280B, RAP2A, TLE4, GRM3, BICD1,
ARIH2, ZNF446, WDR97, LINC01599, CELA3A, AANAT, SLC20A1, OSBPL6, SYT6, NXPH3, SMR3B, UBXN6, SCNN1B, ZNF780A, OR11H1, SAFB, LDAF1, RPRML, EEF1B2, OSBPL10, PRSS48, TEX2, DCAF4L2, TRPM3, HECA,
OR2M3, MGLL, DKK1, PELI3, VIPR1, TBC1D8, ANKRD31, NGRN, CLTCL1, CYTH3, KCNF1, SLC28A1, THPO, GPAT4, LSM11, CLRN3, FBXW7, SLC17A9, SPHK2, LOC647030, LINC03122, APOL5, CIDEA, FGF18, ALOX12B,
SAG, RGS7, ST18, SH3GL2, HOXB-AS3, TBR1, APCS, SIK1, ZMIZ1, NDUFB11, CLNK, C19orf25, RASIP1, MUM1, FAM181B, FBXW10, MTMR3, TMEM178A, OS9, MITF, DHX34, PDZD2, ARFGAP1, PRAMEF1, LRRC20,
TMEM171, HAND2, NFX1, LINC00671, FLACC1, CYP26A1, UTF1, IL17F, OXSR1, MMP25, SRP14P1, C9orf57, OR5K4, MGAT2, ITGB3, PSMB5, RAET1E, RPS9, DPP4, ARL17A, ADTRP, LBX2, CTNND2, OVCH2, EEF1A1,
AADACL4, PLAUR, GPR75, GALNT6, PROKR2, UTY, HPD, KRT34, WFDC13, OR52B4, DND1P2, FKBP6, NAA11, TTC9B, CD1D, PCNX4, RPL22, ZNF833P, CLDN23, OTOP2, H2AJ, HOXC6, SNTN, SMCO4, SPOP,
STAG3L2, NCEH1, HS3ST4, PLCL2, BRK1, XYLT1, CDH6, ATP2C2, USP6NL, MARCHF4, PRDM8, ZNF775, VRK2, RAB11FIP4, FAM151B, CHPT1, FBXL22, HCP5B, EFCAB13, BACE2, COX7A1, XKR4, MRPL40, FAM110D, MYL4,
TOLLIP, POGLUT3, MARCHF3, POLR1HASP, YWHAH-AS1, DMTN, WNT7B, ISX, GPR37, ETV5, PRPF6, SGMS1, DAP, ADAMTSL5, TMPRSS13, RFLNA, CEBPB, DND1, ARHGAP44, TAS2R20, EEIG2, FAM81A, PNPLA3, RPL13A, OCA2,
RGS6, OR2AG2, FATE1, DKFZP586I1420, TSC22D1, KLHL34, OR52L1, EDF1, NPTX1, DNAH3, YY1P2, OR4D6, RFLNB, SLC26A9, CABP1, GLB1L3, HPS4, HAO2, KHDRBS3, CEACAM1, ASPHD2, ACBD6, SWSAP1, STT3B, LOC100130987,
KRTAP21-2, FABP12, RIN3, WDR70, ADRA2A, ZDHHC5, NDUFAF6, LOC220077, KRT33A, LINC01144, HOXD12, SLC17A4, LINC00313, ART3, LINC00479, RPL24, HRH2, GLMN, AFTPH, IARS1, KLHL32, LTB4R2, TSPAN1, PIEZO2, FRK,
SLC6A5, LAP3, CBARP, DENND3, KRABD3, TMEM145, PNLIP, DRC2, LIPN, ARG1, GGA1, SEMA3F, NEB, ELP3, SAA2, KIAA1217, KRT33B, PARM1, PSMD4, ARMH4, AHCTF1, BICD2, FAM184A, UBE2B, ZNF182,
SPSB1, PPP4R1L, THAP10, LMO3, GRTP1, SLC35E1, AJAP1, GALR2, COL6A5, TTLL2, RSBN1L, CPLANE2, FABP3, HCRTR2, NLRC5, CISH, NOP14, PCK2, RBPJP6, MPPE1, MTPAP, ARID3B, FAP, MEIOC, CHGA,
P2RX1, TCOF1, FAM178B, RRN3P3, OR8A1, FKBP5, HNF1A, WNT2, CCSAP, KRTAP22-1, PLEKHH2, MLIP, COPS3, MIR646HG, DPP10, UBE2QL1, KLHL14, KCNJ4, MMP12, CSH1, POLE, C1orf220, SLC66A3, CD1E, KRT1,
TMEM234, GOPC, FAM90A12, CTTNBP2, SEMA3E, LOC100129291, DHRS9, TPSD1, ABI3BP, PTPN7, AKR1C6P, KRT31, FTO, VN1R5, WHR1B, NEU1, LOC100131532, SH3GL1, ARFGAP3, SLC39A5, GAA, NIM1K, FCRL1, MAP3K8, NTMT2,
TMT1B, MAST2, GRHL2, FBXW12, STEAP4, IZUMO1R, TEX12, UGP2, NLRP12, TSFM, KRT15, FAM3C, PRINS, CPLX3, NRSN1, JCAD, UVSSA, COQ3, TMPRSS4, TMSB4XP8, EXO5, LOC441455, MRPS6, PAPPA2, POM121L8P,
VCX3A, LZTS1, COL16A1, OR4D11, PPARD, HNF4A, USH1G, IFNL1, PILRA, RAX, ATP2B2, AXIN2, SPHK1, SOCS6, HACD2, SCT, SAFB2, LY6E, BGN, SVOP, NGEF, OR5P2, CRYM, PLA2G2C, TMEM192,
DSCAML1, SESTD1, IFT52, USP22, NELFA, MBD1, OR10H4, RASGRP4, STX19, MICAL2, CLUHP3, WRNIP1, ELOVL5, VWA5B2, SLC12A6, PPM1E, CYSLTR2, HOXB13, PSMD14, KHDC3L, SBK1, SIRT4, DLGAP1, KCNH1, PRR27,
AGTR1, PM20D1, ABCA2, RPS16, OR5H6, MSANTD3, PLK2, MYH8, DPPA2, SMG6, ASTN1, MPZL2, DOCK3, SLIT1, RIMBP3, CD3D, DNAAF3, RAB3IL1, GJA3, ZNF518B, GPD1L, NPR3, ERCC6, IRGM, CABP7,
C2orf42, DUOX1

Low expression (242):
SPATA13, FZD1, TARS1, GPSM2, APBB2, SPMIP4, TMEM263, TPGS2, ELOVL6, TRIM52, MLH1, NUDT22, C1QTNF3, NRAP, BMAL1, VEGFB, RARRES1, MAPK1IP1L, NPHP1, ARL6, CDK14, POLE3, AGA, LTO1, RSPH3,
LONP2, TXNRD3, UBE4A, RORA, ATP10D, FAM86C2P, FAM53C, JAK2, L3MBTL4, PLEKHH3, WDR35, CPT2, LINC01590, KCTD16, ADAM22, PRMT9, CCDC18, NDUFAF7, CFAP43, PRPS1L1, LILRB2, SLITRK2, DNAJC4, VASP, TMCO6,
TTC8, DNALI1, LDLRAD3, NOL10, SYT17, HMGN5, SUPT3H, CDC23, MAPK10, ARID5B, HEATR5A, JAK1, YME1L1, CARD19, ZSCAN12, URB1-DT, SOX9-AS1, LOC646890, FAM86JP, MYOZ1, ZFP90, OFD1, HACE1, ARSD, CEACAM22P,
TYW3, LOC339803, ANKHD1-EIF4EBP3, SLC2A9, FLRT3, CYB5R2, MAPK1, LPP, SFRP2, MID1IP1, PBLD, TRIM41, MAPK4, MRPL47, LIPT2, KLLN, PEX19, SGK3, TJAP1, NDUFA6, STK31, CCDC25, KPNA4, KICS2, RTL1,
IMPACT, TAMM41, SMIM15, ZFAND3, TRMT10A, LOC729973, FKBP11, PAFAH1B2, CCDC191, C1R, ZNHIT6, ENTREP1, UBE2NL, CEP112, TMEM230, ENAH, STK39, MSH2, RPS6KA4, SEPHS1P4, FAM124A, CMTM1, QTRT2, MTMR11, LOC341378,
PSMD5, RPP38, LOC100287852, CFAP119, APOOL, OXTR, DNAH17, INA, FUT8, KGD4, PNPT1, KLHL42, BAK1, HOMEZ, OAZ3, ATP7B, RAD51B, IL17RA, CLTRN, ALG14, LINC00687, ZNF516, ZNF561, MORN1, CEP104,
PCCB, SNX22, ZNF252P, FTSJ3, CELSR1, RABGAP1L, ING3, SMIM12, NR3C2, LSMEM1, PSMB11, DBT, MROH8, TNFSF12, ZNF76, EEPD1, RWDD4, ATXN1L, CASTOR1, ZBTB11-AS1, SLC6A10PB, PIGP, C2orf76, ARHGAP28, PCBD2,
KIAA1958, TWSG1, HSPE1, AEN, LDAH, RBM41, DAPK1, CACUL1, NBPF22P, ELP1, GAS2, DNAJC21, ATP5F1E, NFKBIB, NDUFB2-AS1, HSPBAP1, XRCC4, FPGS, BMS1P20, SPRTN, CBR4, TXNL4A, CEP83, ZNF731P, BHLHE40,
MAK16, B3GNT9, PDIA5, PARVA, NDUFB3, RNASEL, NRIP3, SLIT2, PRKD2, MMP19, AREL1, VSTM4, HDDC3, SWAP70, SNCAIP, TMSB15B, DNAAF19, TXNDC17, SHKBP1, HCCS, CDK16, ADAM9, PKM, WEE2-AS1, STAG3,
TTBK2, NTNG1, COX7B, SEZ6L, USP44, ZFP57, S100PBP, LOC728470, HMGB3P24, SOX9, UTP14C, ZSCAN25, DPH3, RASL11A, FEM1B, LRTOMT, ATP6V1G1
